Organism: Rattus norvegicus
Source: miEAA, KEGG mature

microRNAs (14):
- rno-miR-200a-3p
- rno-miR-17-5p
- rno-miR-203a-3p
- rno-miR-146a-5p
- rno-miR-9a-5p
- rno-miR-29a-3p
- rno-miR-124-3p
- rno-miR-181c-5p
- rno-miR-27a-3p
- rno-miR-344b-1-3p
- rno-miR-98-5p
- rno-miR-21-5p
- rno-miR-199a-5p
- rno-miR-144-3p

microRNA set: Inflammatory bowel disease
